broad head
Mus musculus (genes given as human orthologs), Harmonizome dataset MPO Gene-Phenotype Associations

a greater ear- to -ear distance resulting in the appearance of a wide face and a flattened snout (Mammalian Phenotype Ontology, MP_0000346)

Link: http://www.informatics.jax.org/searches/Phat.cgi?id=MP:0000346
Set type: phenotype
Association: gene-phenotype associations from phenotyping studies of knockout mice
Measurement: association by various assays depending on phenotype

Genes (9):
CPAP, SRC, BAZ1B, IDUA, CTNNB1, PSIP1, BHD, E2F4, ARSB
